MDAMB175VII
Homo sapiens, Harmonizome dataset CCLE Cell Line Gene CNV Profiles

Set type: cell line
Association: gene-cell line associations by copy number variation of gene across cell lines
Measurement: copy number variation by microarray

High copy number (63):
TCAF1 PCDH7 NRG1-IT3 BCL11B MRGPRX1 BIN1 MIR708 MIR5579 TPBGL EMSY LOC283214 TENM4 LRRC32 MIR326 ARRB1 WNT11 SERPINH1 MOGAT2 MAP6 NRG1 THAP12 SLCO2B1 NARS2 LRP5 GDPD5
TSKU GUCY2EP RPS3 KLHL35 SNORD15B SNORD15A UVRAG MYO7A GDPD4 CAPN5 OMP B3GNT6 DGAT2 LIPT2 AIG1 CLNS1A AQP11 ACER3 KCNE3 MIR4696 POLD3 PAK1 USP35 AAMDC RSF1
GAB2 CHRDL2 RNF169 XRRA1 THRSP NDUFC2 NDUFC2-KCTD14 ALG8 KCTD14 KCTD21 INTS4 SPCS2 LINGO2

Low copy number (969):
TAOK1, OR6Y1, RPL34-DT, AJAP1, STIM2, HSD3BP4, LOC283922, TYW1, POLR2G, TMEM223, TAF6L, TMEM179B, ZBTB3, SLC22A6, SNORD22, SNHG1, SNORD25, SNORD27, CHRM1, SLC3A2, SNORD26, SNORD29, SNORD28, SNORD31, SNORD30,
AHNAK, GANAB, INTS5, SCGB1A1, EEF1G, CSKMT, UBXN1, ROM1, SNORA57, C11ORF48, TUT1, UQCC3, B3GAT3, BSCL2, HNRNPUL2, LRRN4CL, GNG3, TTC9C, HNRNPUL2-BSCL2, SCGB1D1, SCGB2A1, SCGB1D2, FTH1, PLAAT5, SLC22A25,
FADS2, MIR1908, BEST1, RAB3IL1, MIR611, TMEM258, FEN1, FADS1, WDR74, STX5, NXF1, SCGB1D4, SLC22A9, SLC22A10, MAJIN, GPHA2, SNX15, NAALADL1, SAC3D1, ARL2-SNX15, BATF2, ARL2, ZNHIT2, TM7SF2, VPS51,
CDCA5, ZFPL1, FADS3, LGALS12, PLAAT4, PLAAT2, SPINDOC, ZFTA, RTN3, SLC22A8, DAGLA, ADAM28, ASRGL1, RIMKLA, PPCS, ZMYND12, EML3, MTA2, CCDC86, PTGDR2, MS4A10, TMEM138, CYB561A3, TKFC, VWCE,
TMEM216, DDB1, CPSF7, SLC15A3, TMEM109, PRPF19, TMEM132A, MIR4488, LRRC10B, SYT7, ZP1, MS4A15, MS4A8, MS4A6E, MS4A7, MS4A13, MS4A5, PPP2R5B, MYRF-AS1, CDC42BPG, MRPL49, FAU, SYVN1, CATSPERH, MYRF,
EHD1, RCOR2, MARK2, MXI1, ATL3, RPLP0P2, OR5AK4P, OR5AK2, PPIH, MED8, MPL, ELOVL1, CDC20, HYI, YBX1, LOC100129924, CLDN19, C1orf50, P3H1, SVBP, ERMAP, SAXO4, LINC00301, MS4A14, MS4A12,
CAPN1, MEN1, MAP4K2, SLC22A12, SLC22A11, RASGRP2, NRXN2, CD5, SLC22A24, ARTN, OR4C46, OR4A5, OR5M1, OR5AR1, OR5AP2, OR9G1, OR9G9, OR9G4, DMAP1, LOC100128714, EBNA1BP2, CFAP144, TIE1, CFAP57, TMEM125,
C1orf210, SLC6A9, CCDC24, CCDC30, SZT2, GUCA2B, ZNF691, OR8I2, OR8H2, OR5AS1, OR5F1, OR7E5P, OR10AG1, OR8K5, OR8J3, OR8H3, TRIM51, OR5J2, OR5L2, OR5D16, OR5D18, B4GALT2, INCENP, MS4A3, OOSP2,
ATP6V0B, MS4A6A, CD6, TMCO2, RLF, CAP1, MIR1237, RPS6KA4, BAD, GPR137, SF1, KCNK4, ESRRA, CCDC88B, CATSPERZ, PRDX5, TRMT112, PYGM, PPP1R14B, MIR194-2, MIR192, KDM4A, KDM4A-AS1, NAA40, COX8A,
DPH2, OR2AT4, MFSD2A, FLRT1, LRRC55, ABTB3, APLNR, TMEM53, KIF2C, UROD, OR4C16, MIR5584, PRG2, PRG3, LINC01144, MUTYH, HPDL, TOE1, HECTD3, AKR1A1, CCDC163, PRDX1, MMACHC, GUCA2A, SNORD38B,
SNORD38A, RPS8, SNORD55, SNORD46, OR5M10, OR5M11, OR5T2, OR5T3, OR5I1, OR5W2, OR5D14, OR5D13, OR5L1, BEST4, PLK3, DYNLT4, BTBD19, EIF2B3, SDHAF2, MS4A2, MS4A4A, PPT1, ZMPSTE24, COL9A2, PLCB3,
FKBP2, VPS37C, EDN2, SLFNL1, CTPS1, SLFNL1-AS1, CITED4, SCMH1, ZFP69B, ZNF684, SNRPD1, ST3GAL3, BMP8A, SNORA55, HEYL, IPO13, MYCL, TRIT1, OR4A15, OR4A16, TRIM51HP, TM2D1, NDUFS5, SCGB2A2, MIR4711,
CCDC17, NASP, RPS15AP10, TMEM69, GPBP1L1, KLHL27, LOC644669, CNOT12, SSRP1, P2RX3, EXO5, CYP2J2, OR4C15, SLC2A1-DT, KLF17, MTF1, YRDC, C1orf122, MANEAL, TIMM10, SLC43A1, SLC43A3, ESCO1, ARMH1, KNCN,
MKNK1-AS1, OR8U1, OR8U3, OR8J1, OR5M9, OR5M8, OR5M3, OR8H1, OR8K3, OR5T1, OR8K1, NSUN4, FAAH, UQCRH, TSPAN1, LRRC41, LURAP1, POMGNT1, SLC2A1, DLEU2L, TCN1, L1TD1, SNIP1, MIR5581, RSPO1,
GNL2, DNALI1, EPHA10, MEAF6, AIRIM, CDCA8, PRKAA2, NUDT22, VEGFB, DNAJC4, TRPT1, ATG2A, MYO5B, TACSTD2, USP1, FOXD3, ALG6, PABPC4, MIR30E, MIR30C1, NFYC-AS1, KCNQ4, SMAP2, MIR320C1, MACF1,
MIR1-2, MIR133A1, NEU3, PPIE, PLPP3, FERMT3, MACROD1, BTBD18, SELENOH, TMX2, FHL3, POU3F1, UTP11, CHRM3, INPP5B, SF3A3, NT5C1A, SMTNL1, MIR130A, SERPING1, CLP1, YPEL4, RTN4RL2, UBE2L6, FOXJ3,
TEX38, EFCAB14-AS1, ATPAF1, MKNK1, MOB3C, MED19, ZDHHC5, RHBDL2, RAD54L, MIR4794, PTCH2, DMBX1, PGA5, SKINT1L, PPIEL, SPDYC, DLGAP3, TMEM61, MIR4426, LOC100507634, MIR4422, C8B, CYP4Z2P, CYP4B1, CYP4A11,
TAL1, PDZK1IP1, CYP4Z1, FOXE3, FOXD2-AS1, FOXD2, CMPK1, ITGB3BP, RPE65, ATG4C, ANGPTL3, DEPDC1, ZMYM1, MYSM1, ZC3H12A, RIMS3, PLAAT3, PTPRF, ZFP69, ZMYM6, ANKRD13C-DT, MIB1, KANSL1, CTH, MYCBP,
RRAGC, GJA9-MYCBP, GJA9, HOOK1, C1orf87, STIP1, GJA4, GJB3, GJB4, GJB5, SFPQ, MIR1262, MIR3659, CTNND1, LINC01343, SERBP1, IL12RB2, FAM151A, LOC729732, BSND, EFCAB14, FYB2, CYP4A22, LINC00853, SRSF11,
ANKRD13C, EFCAB7, GREB1L, JUN, ZFYVE9, KTI12, BTF3L4, CC2D1B, ORC1, PRPF38A, MIR101-1, MIR3671, CSF3R, ADPRS, COL8A2, MRPS15, OSCP1, COA7, GPX7, SHISAL2A, TUT4, LITATS1, C1orf216, NFYC, CLSPN,
NCDN, TMEM35B, LOC653160, MNMIP1, EVA1B, STK40, ABHD3, TTC4, SMIM12, MAP7D1, BMP8B, PGM1, JUN-DT, MAST2, ZRANB2-DT, AGO1, ECHDC2, ZYG11A, HPCAL4, IL23R, INSL5, MIR3117, OXCT2, DIRAS3, GADD45A,
PUS7, TMX2-CTNND1, TESK2, ZSWIM5, MS4A1, ZMYM4, MROH7, C8A, USP24, PIN1P1, LRRC40, TEKT2, MIR761, RAB3B, TXNDC12, CPT2, CZIB, MAGOH, DOCK7, MIR4255, LINC00466, TFAP2E, PSMB2, ZRANB2, MIR186,
THRAP3, MROH7-TTC4, TRAPPC3, EMBP1, DYNLT5, C1orf141, DNAI4, GNG12, OR6Q1, OR9I1, OR10W1, OR9Q2, OR10Q1, DMRTA2, SLC5A9, LRRC42, TCEANC2, LDLRAD1, TMEM59, CYB5R5, MIR4781, MRPL37, YIPF1, DIO1, IFT25,
DMRTB1, SLC25A3P1, EPHB1, MIR5095, KIAA0319L, TTC22, RNF11, PODN, LOC100507564, AK4, ZYG11B, AGO3, ZRANB2-AS1, OTUB1, LSM10, LHX8, IFI44, OMA1, ASB17, ACADM, RSPO4, MIR3605, PHC2, ZNF362, ZSCAN20,
FLJ31662, PIGK, AGO4, CNN3, SLC35D1, HSD3B1, ABCD3, SGIP1, MIER1, ERI3, RNF220, OR1S2, OR1S1, HAO2, ROCK1, DNAJB4, GIPC2, UBE2U, TTC39A, NDC1, HSD52, OR8U8, OSBPL9, RAVER2, IFI44L,
C1orf146, BTBD8, EPHX4, SNORD45C, SNORD45A, ARHGAP29, HMGB4, MSH4, OR5B17, OR5B3, ADAM30, RWDD3, TRIM62, AK2, AZIN2, HPCA, TMEM54, LOC729970, TLCD4, F3, GATA6, ZZZ3, OR9Q1, HSD3B2, WARS2,
TBX15, ODF2L, CLCA1, ZNHIT6, MIR760, GCLM, FAAHP1, GFI1, FUBP1, NEXN, PIK3R3, LOC100129046, CDCP2, LRP8, PCSK9, PARS2, CYP4X1, LMO4, LINC01364, LINC01140, SNORD45B, RABGGTB, NRDC, CACHD1, ERICH3,
RPF1, GNG5, HSP90B3P, UOX, CDC7, DNTTIP2, CSMD2-AS1, NOTCH2, USP33, PTBP2, ZNF326, GEMIN8P4, NBPF7P, REG4, PHGDH, S100PBP, RNF19B, FNDC5, ZNF697, GRIK3, SH3GLB1, LRRC8B, LRRC8C-DT, LRRC8C, CCN1,
CLCA3P, FPGT, FNBP1L, SSBP3, EPS15, MIR4423, STIL, RPAP2, GBP1P1, SSX2IP, SAMD13, DNASE2B, MCOLN3, RNU5E-1, RNU5D-1, MIR137, MIR2682, BMP2, NHSL3, LRRC7, ST6GALNAC5, GBP7, SLC35A3, MIR5698, YARS1,
SCP2, CCDC90B, GTF2B, DDIAS, LINC00622, SNORA70E, LRRIQ3, TTLL7, CLCA2, NFIA, AKIRIN1, VCAM1, PLPPR4, BCL10, LOC646626, C1orf52, ELAVL4, GLMN, SELENOF, DR1, BARHL2, TSLIG1, RBBP4, MCOLN2, ROR1,
HENMT1, MIR137HG, ZNF644, SLC44A3, SYNC, PTGFR, SLC71A1, ADGRL4, GBP1, GBP2, GBP5, LOC100131564, NUDT4B, MIR197, GNAT2, ZBTB8B, CTAGE1, PCF11, ANKRD42, RBMXL1, PKN2, RAB30-DT, DPYD-AS1, RAB30, TRIM48,
GPSM2, EEIG2, HFM1, MIGA1, MIR553, LRRC39, GPR88, LINC01349, BRDT, BEND5, TRMT13, CELSR2, PSRC1, MYBPHL, SARS1, SYDE2, HS2ST1, GPR61, ATXN7L2, CYB561D1, SYPL2, GNAI3, PSMA5, EXTL2, GBP6,
SCARNA2, TMEM167B, PRPF38B, CTBS, TAF13, FAM229A, TSSK3, BSDC1, LOC729987, SNORD21, RPL5, SNORA66, AMPD2, SPATA42, TMED5, CCDC18, GBP4, PLPPR5, SPATA6, ZBTB8A, RNPC3, KYAT3, ADGRL2, RTCA, DBT,
DNAJC6, C1orf185, SORT1, PRKACB, AMIGO1, ACTG1P4, AMY2B, CFAP276, LPAR3, ELAPOR1, LINC01555, DPH5, FNDC7, TINAGL1, FAM167B, HDAC1, MARCKSL1, TSPAN2, TSHB, MGC27382, FRRS1, DDAH1, VAV3-AS1, MAB21L3, LRRC8D,
MTF2, PALMD, PRMT6, EVI5, GSTM3, EPS8L3, DIPK1A, SLC30A7, GSTM5, DNAJA1P5, TRABD2B, LINC01226, CDC14A, PEF1, SNX7, EED, HHAT, FABP3, HIKESHI, CCDC81, S1PR1, IQCC, EIF3I, MTMR9LP, CCDC28B,
DCDC2B, TMEM234, DHCR24, HCRTR1, LCK, NHLH2, SLC22A15, ATP1A1-AS1, ATP1A1, CLCA4, SPAG17, HAO1, TMX4, PPM1J, MOV10, TAFA3, RHOC, CAPZA1, AKR7A2P1, SLC16A1, TMEM39B, TXLNA, SERINC2, MIR4254, PTP4A2,
ZCCHC17, SNRNP40, CCZ1B, FGGY, PTGER3, SASS6, DNAI3, NRAS, CSDE1, SIKE1, UBL4B, ALX3, CD2, NKAIN1, CCDC89, CD58, VANGL1, COL16A1, LOC643441, CSF1, MIR320B1, BCL2L15, PTPN22, AP4B1-AS1, HIVEP3,
MAN1A2, MIR942, TTF2, TRIM45, WDR3, GDAP2, GRM5-AS1, PATJ, MIR548AL, MIR4256, KANK4, KPNA6, KHDRBS1, CTTNBP2NL, PRSS23, PHTF1, LOC100129138, PICALM, SPOCD1, BCAS2, TRIM33, STXBP3, SYCP1, AGL, DENND2C,
AMPD1, STRIP1, SLC6A17, AHCYL1, CREBZF, TMEM126B, TMEM126A, CASQ2, ADGRB2, HMGCS2, CTSC, DCLRE1B, AP4B1, CIMAP2, RSBN1, FOLH1B, VTCN1, DEFB109A, RBM15
